# Elevated expression in Distal tubules (cell type (protein))

Organism: Homo sapiens
Source: Human Protein Atlas

Genes (438):
- AIG1: (group enriched, 307234.9 Intensity)
- OGDHL: (cell type enhanced, 130084952.9 Intensity)
- RDH13: (group enriched, 11192832.5 Intensity)
- BOLA3: (group enriched, 1227110.0 Intensity)
- ATP6V1B1: (group enriched, 228924305.0 Intensity)
- PTRH1: (cell type enhanced, 31264542.9 Intensity)
- MECOM: (cell type enhanced, 527468.5 Intensity)
- MRPL28: (cell type enhanced, 7141157.0 Intensity)
- SHISA3: (cell type enriched, 959.8 Intensity)
- NINL: (group enriched, 215999.1 Intensity)
- ENOX1: (group enriched, 352075.6 Intensity)
- SALL3: (group enriched, 2175801.6 Intensity)
- LRBA: (cell type enhanced, 117187949.1 Intensity)
- LARS2: (cell type enhanced, 72774194.9 Intensity)
- MRPL52: (cell type enhanced, 612335.1 Intensity)
- FAM110C: (group enriched, 5362.1 Intensity)
- CNIH4: (cell type enhanced, 236906.2 Intensity)
- B4GALNT3: (group enriched, 2470395.2 Intensity)
- UGT8: (cell type enhanced, 3598752.8 Intensity)
- UQCC2: (cell type enhanced, 373991.1 Intensity)
- PKDREJ: (group enriched, 671734.5 Intensity)
- TUBB2B: (group enriched, 29121213.1 Intensity)
- TCAIM: (group enriched, 1368254.9 Intensity)
- SLC12A3: (cell type enriched, 151148528.0 Intensity)
- MEPE: (cell type enriched, 13779.5 Intensity)
- NR1H2: (cell type enhanced, 228166.6 Intensity)
- OGFOD2: (group enriched, 833488.3 Intensity)
- TMEM177: (cell type enhanced, 5477862.5 Intensity)
- CDA: (group enriched, 1076051.9 Intensity)
- MRPL34: (cell type enhanced, 2852836.0 Intensity)
- VANGL2: (group enriched, 198733.4 Intensity)
- MRPS6: (cell type enhanced, 4477656.5 Intensity)
- SLC25A6: (cell type enhanced, 4166122.3 Intensity)
- ART4: (cell type enhanced, 364880.1 Intensity)
- CBR4: (cell type enhanced, 45138090.9 Intensity)
- FRAS1: (group enriched, 15454729.8 Intensity)
- CNNM2: (cell type enriched, 9368463.9 Intensity)
- BCKDHB: (cell type enhanced, 1725028.1 Intensity)
- SLC25A35: (cell type enhanced, 11706441.1 Intensity)
- MPC2: (cell type enhanced, 38911661.3 Intensity)
- HERC3 (HECT and RLD domain containing E3 ubiquitin protein ligase 3): (group enriched, 545230.8 Intensity)
- XRCC4: (cell type enhanced, 170198.7 Intensity)
- AP1M2: (cell type enhanced, 11712998.1 Intensity)
- MTG2: (cell type enhanced, 2122151.7 Intensity)
- HPDL: (cell type enriched, 185688.7 Intensity)
- GSDME: (cell type enhanced, 15097372.0 Intensity)
- TEF: (group enriched, 100228.6 Intensity)
- PIAS4: (cell type enhanced, 389542.9 Intensity)
- OCLN: (group enriched, 11479097.0 Intensity)
- ATP5MJ: (cell type enhanced, 4141754.3 Intensity)
- RNLS: (cell type enhanced, 3618261.8 Intensity)
- GCSH (glycine cleavage system protein H): (group enriched, 523576.3 Intensity)
- BACE2: (group enriched, 13744.3 Intensity)
- FXYD2: (group enriched, 28240852.9 Intensity)
- UNC13B: (cell type enhanced, 2765617.2 Intensity)
- MRPS12: (cell type enhanced, 187350.5 Intensity)
- CLDN14: (cell type enriched, 12593.1 Intensity)
- UXS1: (cell type enhanced, 5009923.4 Intensity)
- DHRS4L2: (cell type enriched, 15245.5 Intensity)
- TSC22D2: (cell type enhanced, 168181.5 Intensity)
- MAP4K3 (mitogen-activated protein kinase kinase kinase kinase 3): (group enriched, 848072.5 Intensity)
- ZNF445: (group enriched, 549127.4 Intensity)
- SPP1: (group enriched, 136771.6 Intensity)
- TMEM72 (transmembrane protein 72): (group enriched, 7186442.8 Intensity)
- TMEM186: (cell type enhanced, 516088.6 Intensity)
- SUCLG1 (succinate-CoA ligase GDP/ADP-forming subunit alpha): (cell type enhanced, 246038433.2 Intensity)
- TSEN2: (cell type enhanced, 456217.2 Intensity)
- UPP1: (cell type enhanced, 537289.4 Intensity)
- CYS1: (cell type enhanced, 816413.9 Intensity)
- MTX1: (cell type enhanced, 45363600.3 Intensity)
- AOC1: (group enriched, 57104584.8 Intensity)
- ATP6V0A4: (group enriched, 42428383.1 Intensity)
- NME3: (cell type enhanced, 39438391.4 Intensity)
- MT-ND1 (mitochondrially encoded NADH dehydrogenase 1): (cell type enhanced, 29462128.1 Intensity)
- DMAC1: (cell type enhanced, 14217913.2 Intensity)
- HIBADH: (cell type enhanced, 251933708.2 Intensity)
- IGHV3-64D: (cell type enhanced, 39184395.0 Intensity)
- CLDN8: (cell type enhanced, 2698509.8 Intensity)
- SCD5 (stearoyl-CoA desaturase 5): (cell type enhanced, 881339.9 Intensity)
- F10: (group enriched, 297690.4 Intensity)
- OSGEPL1 (O-sialoglycoprotein endopeptidase like 1): (cell type enhanced, 1381068.3 Intensity)
- ATP10B: (group enriched, 10411.3 Intensity)
- LRRC28: (cell type enhanced, 110067.5 Intensity)
- TGIF1: (cell type enhanced, 122173.7 Intensity)
- MOB1B: (group enriched, 8398265.1 Intensity)
- ZBED8: (group enriched, 233389.9 Intensity)
- NDUFA11: (cell type enhanced, 18519208.7 Intensity)
- MMP24OS (MMP24 opposite strand): (cell type enhanced, 7632798.2 Intensity)
- CASR: (group enriched, 12202823.8 Intensity)
- PLAU (plasminogen activator, urokinase): (cell type enriched, 259208.8 Intensity)
- WASF3: (group enriched, 641280.8 Intensity)
- FAM167A: (group enriched, 306548.8 Intensity)
- SLC29A2: (group enriched, 313401.7 Intensity)
- PKHD1: (cell type enriched, 1116574.9 Intensity)
- FRA10AC1: (group enriched, 238353.0 Intensity)
- SLC60A1: (group enriched, 2711619.8 Intensity)
- RAB11FIP4: (group enriched, 293057.1 Intensity)
- IDH2: (group enriched, 3429669438.9 Intensity)
- OXSM: (cell type enhanced, 18011205.7 Intensity)
- PROSER1: (cell type enhanced, 533346.1 Intensity)
- RFXANK: (cell type enhanced, 219335.3 Intensity)
- GON7: (cell type enhanced, 185961.5 Intensity)
- TXN2: (cell type enhanced, 4799267.0 Intensity)
- S100A2 (S100 calcium binding protein A2): (group enriched, 1853455.0 Intensity)
- PLEKHD1: (group enriched, 954538.8 Intensity)
- TMEM38B: (cell type enhanced, 478927.1 Intensity)
- CRABP1: (group enriched, 13949725.9 Intensity)
- KCNJ16: (cell type enriched, 5843784.6 Intensity)
- COQ2: (group enriched, 103622.9 Intensity)
- GNB4 (G protein subunit beta 4): (group enriched, 39672.4 Intensity)
- MTRF1L: (cell type enhanced, 438125.8 Intensity)
- EXOC3L1: (group enriched, 4243.1 Intensity)
- LNX1: (group enriched, 430011.4 Intensity)
- TM2D1: (cell type enriched, 18640.4 Intensity)
- HNF1B: (group enriched, 931153.8 Intensity)
- SYCP2: (cell type enriched, 16078.8 Intensity)
- MARS2: (group enriched, 7527539.8 Intensity)
- COMTD1: (cell type enhanced, 21583314.0 Intensity)
- PELI2: (cell type enhanced, 746745.4 Intensity)
- PLCL1: (cell type enhanced, 13033819.8 Intensity)
- THNSL1: (cell type enhanced, 60640547.5 Intensity)
- SUCLG2: (cell type enhanced, 993507544.4 Intensity)
- CDH16: (group enriched, 382635775.7 Intensity)
- TLR5: (cell type enhanced, 149947.4 Intensity)
- H2BC21: (cell type enriched, 4095.3 Intensity)
- SELENON: (cell type enhanced, 370794.7 Intensity)
- MPV17L2 (MPV17 mitochondrial inner membrane protein like 2): (cell type enhanced, 355200.2 Intensity)
- NOA1 (nitric oxide associated 1): (cell type enhanced, 1873403.9 Intensity)
- DCAF16: (group enriched, 164920.0 Intensity)
- MEA1: (group enriched, 394110.9 Intensity)
- ABTB3: (cell type enhanced, 864666.1 Intensity)
- GALNT18: (group enriched, 422297.7 Intensity)
- CFAP91 (cilia and flagella associated protein 91): (group enriched, 1905620.9 Intensity)
- SLC9A3: (group enriched, 2516200.4 Intensity)
- MAP3K15: (group enriched, 112974.4 Intensity)
- GRB14: (group enriched, 5892734.5 Intensity)
- MRPL30: (group enriched, 274591.2 Intensity)
- RPS6KA6: (cell type enriched, 210710.4 Intensity)
- ATP6V1C2: (group enriched, 16778871.5 Intensity)
- ACAD10: (cell type enhanced, 18370553.2 Intensity)
- CLDN16: (cell type enriched, 1756785.4 Intensity)
- ACP6: (group enriched, 3468385.5 Intensity)
- PANK3: (cell type enhanced, 34133.4 Intensity)
- ABTB2: (group enriched, 1165317.9 Intensity)
- PDE8A: (cell type enhanced, 528706.7 Intensity)
- CLCNKB: (cell type enhanced, 9338966.5 Intensity)
- ACP3: (cell type enhanced, 7191597.4 Intensity)
- SLC5A3: (group enriched, 38126.0 Intensity)
- DYTN: (cell type enriched, 24977.6 Intensity)
- KCNJ10: (group enriched, 1342013.3 Intensity)
- RPUSD4 (RNA pseudouridine synthase D4): (cell type enhanced, 406552.4 Intensity)
- ZSWIM2: (cell type enriched, 3247.6 Intensity)
- JMJD4: (cell type enhanced, 82373.6 Intensity)
- FUZ: (group enriched, 1126122.9 Intensity)
- PZP: (group enriched, 605732.2 Intensity)
- DCDC1: (cell type enhanced, 1560083.6 Intensity)
- SOWAHA: (group enriched, 99292.3 Intensity)
- KCNJ1: (cell type enriched, 1826367.1 Intensity)
- FAM186B: (cell type enriched, 706744.1 Intensity)
- MRPS18A: (group enriched, 1025219.4 Intensity)
- CYB5D2: (group enriched, 200105.8 Intensity)
- MRPL55: (cell type enhanced, 3897130.7 Intensity)
- LHX1: (group enriched, 685056.5 Intensity)
- DNAJC28: (group enriched, 1644664.6 Intensity)
- RANBP3L: (cell type enriched, 152475.9 Intensity)
- OVCA2: (cell type enhanced, 979703.7 Intensity)
- GAL3ST1: (group enriched, 3272695.0 Intensity)
- DXO: (group enriched, 119198.0 Intensity)
- ILDR1: (group enriched, 237832.0 Intensity)
- HOGA1 (4-hydroxy-2-oxoglutarate aldolase 1): (cell type enhanced, 66770195.6 Intensity)
- TBC1D24: (cell type enhanced, 15187751.3 Intensity)
- NUDT4: (cell type enhanced, 3702852.0 Intensity)
- SGMS2: (group enriched, 105638.0 Intensity)
- NFKBIE: (group enriched, 451500.0 Intensity)
- CPT1A: (cell type enhanced, 79896222.2 Intensity)
- FECH: (cell type enriched, 181396935.1 Intensity)
- FREM1: (group enriched, 13444598.4 Intensity)
- STK35: (cell type enhanced, 224858.7 Intensity)
- LRCH1 (leucine rich repeats and calponin homology domain containing 1): (group enriched, 2731598.1 Intensity)
- TAL1: (cell type enriched, 28269.6 Intensity)
- COX6A1: (cell type enhanced, 62334455.5 Intensity)
- ACSS3: (group enriched, 100662681.2 Intensity)
- FHIT (fragile histidine triad diadenosine triphosphatase): (cell type enhanced, 15230791.3 Intensity)
- POC5: (group enriched, 4731858.4 Intensity)
- PCCA: (cell type enhanced, 538793952.1 Intensity)
- COX7A2L: (cell type enhanced, 63620032.8 Intensity)
- GPX3: (group enriched, 73952528.5 Intensity)
- RTN4IP1: (group enriched, 10884682.7 Intensity)
- TMLHE: (cell type enhanced, 45380410.2 Intensity)
- DARS2: (cell type enhanced, 97583442.2 Intensity)
- FGF13 (fibroblast growth factor 13): (group enriched, 618902.7 Intensity)
- WDR87: (cell type enriched, 12617.5 Intensity)
- RASSF6: (cell type enhanced, 297180.9 Intensity)
- CCDC51: (cell type enhanced, 714245.2 Intensity)
- AXDND1: (group enriched, 792641.7 Intensity)
- CHCHD5: (group enriched, 197823.0 Intensity)
- STAC2: (group enriched, 465836.6 Intensity)
- PTPMT1: (cell type enhanced, 7445992.0 Intensity)
- KRT34: (cell type enriched, 6950094.5 Intensity)
- MMAA: (cell type enhanced, 19926249.9 Intensity)
- RAD1: (group enriched, 90232.4 Intensity)
- SURF1: (cell type enhanced, 8218894.1 Intensity)
- GTPBP8: (cell type enhanced, 1909170.4 Intensity)
- FASTKD3: (group enriched, 441265.1 Intensity)
- WNK4: (group enriched, 200051.4 Intensity)
- ACSM3: (group enriched, 54508993.9 Intensity)
- ECHDC2: (group enriched, 71885196.3 Intensity)
- NOXA1: (cell type enhanced, 397540.7 Intensity)
- FREM2: (group enriched, 52260178.6 Intensity)
- MIURF: (cell type enhanced, 407950.0 Intensity)
- IER5: (group enriched, 4752380.0 Intensity)
- PROZ: (cell type enhanced, 251781.8 Intensity)
- HOXC10: (cell type enriched, 25590.8 Intensity)
- NCOA1: (group enriched, 11614103.1 Intensity)
- MTRES1: (group enriched, 239181.1 Intensity)
- STKLD1: (cell type enriched, 542465.9 Intensity)
- PRR15L: (cell type enhanced, 94716.0 Intensity)
- SALL1: (cell type enriched, 533762.0 Intensity)
- COA1: (group enriched, 688907.0 Intensity)
- TMEM143: (group enriched, 16375845.6 Intensity)
- UQCC4: (cell type enhanced, 145165.3 Intensity)
- DUSP9: (cell type enriched, 17341372.7 Intensity)
- NQO1: (group enriched, 14211355.5 Intensity)
- PCCB: (cell type enhanced, 377034792.8 Intensity)
- RHCG: (group enriched, 16037753.8 Intensity)
- ATF6B: (group enriched, 300975.5 Intensity)
- ELOVL7: (cell type enhanced, 1693880.9 Intensity)
- PTCD2: (group enriched, 793995.5 Intensity)
- CCSER1: (group enriched, 640304.5 Intensity)
- HOXD10: (group enriched, 183060.3 Intensity)
- ATP5MF: (cell type enhanced, 300391149.6 Intensity)
- DEPTOR: (cell type enhanced, 7586938.9 Intensity)
- ATP23: (group enriched, 66523.1 Intensity)
- IQANK1: (cell type enriched, 19229.3 Intensity)
- HSD17B8: (cell type enhanced, 52428571.6 Intensity)
- WHRN: (group enriched, 43054.2 Intensity)
- VPS72: (cell type enhanced, 943128.2 Intensity)
- BCKDHA: (cell type enhanced, 123168207.7 Intensity)
- TRPM6: (cell type enriched, 407868.0 Intensity)
- IMMP1L: (cell type enriched, 59347.6 Intensity)
- COL22A1: (cell type enriched, 1651001.8 Intensity)
- CRYZ: (cell type enhanced, 1348612536.8 Intensity)
- TMEM52B: (cell type enriched, 245260.0 Intensity)
- GCGR: (group enriched, 5711.9 Intensity)
- GFER (growth factor, augmenter of liver regeneration): (cell type enhanced, 1968378.9 Intensity)
- ZNF618: (group enriched, 318432.0 Intensity)
- KIF27: (group enriched, 1521900.0 Intensity)
- ZNHIT2: (group enriched, 557723.6 Intensity)
- OMA1: (cell type enhanced, 2235312.8 Intensity)
- BEND7: (cell type enhanced, 198826.1 Intensity)
- KDF1: (cell type enhanced, 39460.1 Intensity)
- LIPT1: (group enriched, 1188489.0 Intensity)
- STK32B: (cell type enriched, 25354.3 Intensity)
- WDR83: (group enriched, 128782.9 Intensity)
- HOXD8: (group enriched, 622307.0 Intensity)
- FARP1: (cell type enhanced, 81104247.5 Intensity)
- TXK (TXK tyrosine kinase): (cell type enriched, 66735.2 Intensity)
- KRT84: (cell type enriched, 9048871.8 Intensity)
- SIPA1: (group enriched, 41373967.2 Intensity)
- DHDDS: (group enriched, 12910.1 Intensity)
- GSTO2: (group enriched, 7867.9 Intensity)
- CALB1: (group enriched, 282601645.1 Intensity)
- NUDT4B: (cell type enhanced, 1453295.3 Intensity)
- HIPK4: (group enriched, 26841.9 Intensity)
- ME3: (cell type enhanced, 83887117.3 Intensity)
- COBLL1: (cell type enhanced, 14918692.8 Intensity)
- PTH1R: (group enriched, 6040207.8 Intensity)
- GATC: (cell type enhanced, 9875865.2 Intensity)
- MKRN1 (makorin ring finger protein 1): (group enriched, 7663.7 Intensity)
- ANKDD1B: (cell type enriched, 84481.6 Intensity)
- CLCN5: (group enriched, 1651621.2 Intensity)
- KLHL3: (cell type enhanced, 12887736.8 Intensity)
- RASSF10: (cell type enriched, 5293.6 Intensity)
- C15orf61: (cell type enriched, 633254.4 Intensity)
- EML6: (group enriched, 4767724.7 Intensity)
- MTFP1: (group enriched, 18950609.5 Intensity)
- KCTD15: (group enriched, 286510.9 Intensity)
- IL27: (cell type enriched, 36590.3 Intensity)
- PROM2: (cell type enhanced, 9260091.9 Intensity)
- KCTD1: (cell type enhanced, 981738.4 Intensity)
- LIPC (lipase C, hepatic type): (group enriched, 424095.6 Intensity)
- C4orf33: (cell type enhanced, 1194042.9 Intensity)
- UQCR11: (cell type enhanced, 1165500.0 Intensity)
- TIMM22: (cell type enhanced, 3521610.0 Intensity)
- SLC12A1: (group enriched, 157016165.6 Intensity)
- PBX1: (group enriched, 6969529.8 Intensity)
- TRPM4: (group enriched, 8748244.6 Intensity)
- STXBP4: (cell type enhanced, 2155544.2 Intensity)
- USP9Y: (cell type enhanced, 926373.4 Intensity)
- SLC39A13: (group enriched, 13253.5 Intensity)
- BICDL1: (group enriched, 10535.0 Intensity)
- ZNF189: (cell type enhanced, 1905692.3 Intensity)
- CLCNKA: (group enriched, 8309110.9 Intensity)
- CA12: (cell type enhanced, 11897090.9 Intensity)
- AGPAT4: (group enriched, 1231510.7 Intensity)
- IGLV9-49: (cell type enhanced, 2578081.5 Intensity)
- PRR27: (cell type enhanced, 399589.6 Intensity)
- UMOD: (cell type enriched, 85157865.2 Intensity)
- AVPR1A: (cell type enriched, 275323.0 Intensity)
- NT5M: (cell type enriched, 267511.2 Intensity)
- COX11: (cell type enhanced, 99799.1 Intensity)
- TRMT2B: (group enriched, 990662.9 Intensity)
- FNDC11: (group enriched, 20443.7 Intensity)
- OSBPL3: (cell type enhanced, 5763493.3 Intensity)
- NRK: (cell type enriched, 1413107.0 Intensity)
- PARS2: (cell type enhanced, 15409258.9 Intensity)
- BAZ2A (bromodomain adjacent to zinc finger domain 2A): (cell type enhanced, 1477972.1 Intensity)
- ANGPTL3: (group enriched, 1052247.9 Intensity)
- EFCAB14: (group enriched, 1366565.3 Intensity)
- ARHGAP24: (cell type enhanced, 3528888.5 Intensity)
- EGF: (group enriched, 7630368.7 Intensity)
- PCMTD1: (group enriched, 1163264.5 Intensity)
- RSAD1: (cell type enhanced, 341757.3 Intensity)
- CLYBL: (cell type enhanced, 97847604.0 Intensity)
- ALKBH8: (group enriched, 19029.4 Intensity)
- MRPS16: (cell type enhanced, 7738473.6 Intensity)
- ATP12A: (group enriched, 538602.2 Intensity)
- FOXI1: (group enriched, 147930.5 Intensity)
- TEKT5: (group enriched, 2401364.9 Intensity)
- LLGL2: (cell type enhanced, 90980706.6 Intensity)
- MIPOL1: (group enriched, 47793.7 Intensity)
- SMUG1: (cell type enhanced, 772624.2 Intensity)
- ATP1B1: (cell type enhanced, 781998185.7 Intensity)
- DBT: (cell type enhanced, 161080934.1 Intensity)
- FAN1: (group enriched, 7458985.5 Intensity)
- DUSP19: (cell type enhanced, 218329.8 Intensity)
- LPAR2: (cell type enhanced, 228209.3 Intensity)
- PVALB: (cell type enhanced, 8981995.5 Intensity)
- TOMM7: (cell type enhanced, 2114710.7 Intensity)
- VDR: (cell type enriched, 167063.9 Intensity)
- TRPM7: (group enriched, 4127323.6 Intensity)
- ATP6V1G3: (group enriched, 658220.9 Intensity)
- AUH: (cell type enhanced, 136963743.8 Intensity)
- ZNF320: (cell type enriched, 163349.5 Intensity)
- ALDH1A2: (group enriched, 37173668.6 Intensity)
- ESRRG: (group enriched, 1523943.6 Intensity)
- ATP5MG: (cell type enhanced, 316883025.6 Intensity)
- NGRN: (group enriched, 75435.0 Intensity)
- C10orf53: (group enriched, 815814.7 Intensity)
- STARD13: (cell type enhanced, 1559037.8 Intensity)
- RASL11A: (group enriched, 157058.2 Intensity)
- TSFM (Ts translation elongation factor, mitochondrial): (cell type enhanced, 19633189.5 Intensity)
- MERTK (MER proto-oncogene, tyrosine kinase): (cell type enhanced, 515845.6 Intensity)
- COQ8B: (cell type enhanced, 1806333.9 Intensity)
- SMIM20: (cell type enhanced, 2623103.4 Intensity)
- KICS2: (group enriched, 243141.4 Intensity)
- TINAG: (group enriched, 44283799.7 Intensity)
- MYNN: (cell type enriched, 1124838.8 Intensity)
- MNMIP1: (group enriched, 125473.0 Intensity)
- POU3F3: (group enriched, 344027.3 Intensity)
- ATP1A1: (cell type enhanced, 2831924954.7 Intensity)
- SMIM8: (cell type enhanced, 279747.1 Intensity)
- SPHK1 (sphingosine kinase 1): (group enriched, 53250.6 Intensity)
- ADCK1: (cell type enhanced, 3663534.5 Intensity)
- MARVELD2: (group enriched, 671794.0 Intensity)
- SULT1C2: (group enriched, 24219863.4 Intensity)
- DHODH (dihydroorotate dehydrogenase (quinone)): (cell type enhanced, 20873395.6 Intensity)
- GSTM3: (group enriched, 103932349.1 Intensity)
- CTDSPL: (cell type enhanced, 293133.4 Intensity)
- NME6: (cell type enhanced, 4088665.0 Intensity)
- MRPL32: (cell type enhanced, 2287935.6 Intensity)
- SALL2: (cell type enhanced, 255045.9 Intensity)
- SEMA6D: (group enriched, 372643.4 Intensity)
- MRPS18C: (group enriched, 354706.1 Intensity)
- ANAPC16 (anaphase promoting complex subunit 16): (group enriched, 766760.7 Intensity)
- KIAA0825: (group enriched, 9536.6 Intensity)
- FASTKD1: (group enriched, 2621416.1 Intensity)
- FAHD2B: (cell type enhanced, 2098534.8 Intensity)
- MRPL57: (group enriched, 497726.6 Intensity)
- DNAJC11: (cell type enhanced, 79619834.6 Intensity)
- BSND (barttin CLCNK type accessory subunit beta): (group enriched, 13277623.8 Intensity)
- ST3GAL4: (group enriched, 301675.2 Intensity)
- SETD1B: (cell type enhanced, 2004718.4 Intensity)
- NDUFA1: (cell type enhanced, 10480631.9 Intensity)
- GCNT4: (group enriched, 86823.0 Intensity)
- MRPL35: (cell type enhanced, 1828593.6 Intensity)
- ATP5F1E (ATP synthase F1 subunit epsilon): (group enriched, 750734.6 Intensity)
- PTGR3: (cell type enhanced, 21066260.6 Intensity)
- BTN1A1: (cell type enriched, 23057.8 Intensity)
- SIRT4: (cell type enriched, 13878.8 Intensity)
- CCDC166: (group enriched, 5229903.0 Intensity)
- KLHDC7A (kelch domain containing 7A): (cell type enhanced, 2183335.4 Intensity)
- COXFA4: (cell type enhanced, 336799213.6 Intensity)
- SLC25A15: (cell type enhanced, 3370436.2 Intensity)
- PET100: (cell type enhanced, 445787.6 Intensity)
- ERN2: (cell type enriched, 82170.4 Intensity)
- PRKD1: (cell type enhanced, 2269949.3 Intensity)
- ATP5PD: (cell type enhanced, 540006061.3 Intensity)
- HIGD2A: (group enriched, 121365.0 Intensity)
- LETMD1 (LETM1 domain containing 1): (cell type enhanced, 6384922.8 Intensity)
- SLC16A7 (solute carrier family 16 member 7): (cell type enhanced, 2825825.5 Intensity)
- FAM151B: (cell type enhanced, 13068.7 Intensity)
- TRABD2B: (cell type enriched, 8095.8 Intensity)
- BCL2L1: (cell type enhanced, 4737823.5 Intensity)
- CDK5RAP1: (cell type enriched, 605015.1 Intensity)
- FAM193B: (cell type enriched, 210410.8 Intensity)
- CLDN10: (cell type enriched, 600076.0 Intensity)
- GADD45GIP1: (group enriched, 796816.6 Intensity)
- TLCD1: (group enriched, 3623.8 Intensity)
- SDHC: (cell type enhanced, 2084906.6 Intensity)
- ADAMTS16: (group enriched, 341888.6 Intensity)
- CGNL1: (cell type enhanced, 63957994.6 Intensity)
- ACSS1: (cell type enhanced, 257379974.0 Intensity)
- MICOS10: (cell type enhanced, 511643.9 Intensity)
- VWA2: (group enriched, 1392293.1 Intensity)
- PRTG: (group enriched, 11700.4 Intensity)
- SGMS1 (sphingomyelin synthase 1): (group enriched, 26911.8 Intensity)
- MRPS17: (cell type enhanced, 5268665.9 Intensity)
- KBTBD7 (kelch repeat and BTB domain containing 7): (group enriched, 112292.8 Intensity)
- TBC1D4: (cell type enhanced, 26409219.7 Intensity)
- DACH1: (group enriched, 1205802.0 Intensity)
- HSD11B2: (group enriched, 398534849.0 Intensity)
- LAMB4 (laminin subunit beta 4): (cell type enriched, 23026.8 Intensity)
- FIS1: (cell type enhanced, 22002266.7 Intensity)
- MTG1: (cell type enhanced, 1964215.1 Intensity)
- ATP6V0D2 (ATPase H+ transporting V0 subunit d2): (group enriched, 42886911.6 Intensity)
- TFDP2: (group enriched, 122594.9 Intensity)
- ACSL4: (cell type enhanced, 50292548.2 Intensity)
- RGL3: (group enriched, 5354091.6 Intensity)
- SLC43A2: (cell type enhanced, 11032035.9 Intensity)
- ITGA2: (cell type enhanced, 19057852.7 Intensity)
- LRATD2: (group enriched, 3095134.7 Intensity)
- TYW1: (group enriched, 273049.2 Intensity)
- ETNK1: (group enriched, 59307.6 Intensity)
- PLA2G4F: (group enriched, 31841015.7 Intensity)
- ACAD8: (cell type enhanced, 117616972.6 Intensity)
- RPAP2: (group enriched, 424662.4 Intensity)
- ARHGAP6: (group enriched, 2849023.6 Intensity)
- TJP3: (group enriched, 5426763.7 Intensity)
- MRM1: (group enriched, 1137986.5 Intensity)
- ABHD11: (cell type enhanced, 161597098.0 Intensity)
- ANKS3: (cell type enhanced, 502083.2 Intensity)
- TRIM50: (group enriched, 9931.1 Intensity)
- TRPC5 (transient receptor potential cation channel subfamily C member 5): (cell type enriched, 21987.9 Intensity)
- SGK2: (cell type enhanced, 1345163.0 Intensity)
- PPIF: (cell type enhanced, 3372054.7 Intensity)
- PTGER3: (cell type enriched, 502595.0 Intensity)
- PUSL1: (group enriched, 1527790.9 Intensity)
